MAP kinase tyrosine phosphatase activity
Danio rerio, Gene Ontology annotations

Catalysis of the reaction: MAP kinase tyrosine phosphate + H2O = MAP kinase tyrosine + phosphate.

Identifier: GO:0033550
Synonyms: tyrosine-specific MAP kinase phosphatase activity
Parent terms: is a protein tyrosine phosphatase activity; is a MAP kinase phosphatase activity
Aspect: molecular function
Evidence codes: IBA biological aspect of ancestor

Genes annotated directly: enables, IBA (6):
dusp7, dusp10, dusp16, dusp8b, si:dkey-175m17.7, si:ch211-195b15.8
